autosomal dominant intellectual developmental disorder 77
Danio rerio, Alliance of Genome Resources disease annotations

An autosomal dominant intellectual developmental disorder that is characterized by global developmental delay that leads to mild to moderate intellectual disability and that has material basis in heterozygous mutation in the LRRC7 gene on chromosome 1q31.1.

Identifier: DOID:0081469
Synonyms: INTELLECTUAL DEVELOPMENTAL DISORDER, AUTOSOMAL DOMINANT 77
Parent terms: is a autosomal dominant intellectual developmental disorder
Evidence codes: IEA electronic annotation

Associated genes (1):
- lrrc7 (leucine rich repeat containing 7): implicated via orthology, IEA based on LRRC7 (Hsa)
